Organism: Mus musculus
Source: Gene Ontology annotations
Aspect: biological process
Evidence codes: IDA direct assay; IEA electronic annotation; IMP mutant phenotype

Genes annotated directly (15):
- Arg1 (arginase, liver): acts upstream of or within, IDA PMID:26644468
- Chil3 (chitinase-like 3): acts upstream of or within, IDA PMID:26644468
- Cyp1a1 (cytochrome P450, family 1, subfamily a, polypeptide 1): involved in, IEA
- Hpgds (hematopoietic prostaglandin D synthase): acts upstream of or within, IDA PMID:26644468
- Il13 (interleukin 13): acts upstream of or within, IDA PMID:26644468
- Il25 (interleukin 25): acts upstream of or within, IDA PMID:11714825
- Il4 (interleukin 4): acts upstream of or within, IDA PMID:26644468
- Itln1 (intelectin 1 (galactofuranose binding)): involved in, IDA PMID:17420014; IEA
- Itlnb (intelectin b): involved in, IDA PMID:15048991; IDA PMID:17420014; IEA
- Lilrb4a (leukocyte immunoglobulin-like receptor, subfamily B, member 4A): acts upstream of or within, IMP PMID:17761953
- Ptger2 (prostaglandin E receptor 2 (subtype EP2)): acts upstream of or within, IMP (occurs in lung) PMID:32484881
- Ptger4 (prostaglandin E receptor 4 (subtype EP4)): acts upstream of or within, IMP (occurs in lung) PMID:32484881
- Ptgs2 (prostaglandin-endoperoxide synthase 2): acts upstream of or within, IDA PMID:26644468; IMP (occurs in lung) PMID:32484881
- Rbbp9 (retinoblastoma binding protein 9, serine hydrolase): acts upstream of or within, IDA (occurs in lung) PMID:32484881; IMP (occurs in lung) PMID:32484881
- Retnla (resistin like alpha): acts upstream of or within, IDA PMID:26644468

GO term: response to nematode
Any process that results in a change in state or activity of a cell or an organism (in terms of movement, secretion, enzyme production, gene expression, etc.) as a result of a stimulus from a nematode.
Identifier: GO:0009624
Synonyms: response to nematodes
Parent terms: is a response to other organism
